ZNF703 (zinc finger protein 703)
Homo sapiens, ChEA3 tissue library, upper GI

Content: genes co-expressed with the factor in samples of this tissue

Co-expressed genes (300):
FAM217B, SHC1P2, RP11-249L12.1, TSNARE1, CH17-258A22.4, UBTFL11, HAGH, ZSCAN23, DEFB124, MICU2, RPL17P41, OR4K11P, OPN5, CEACAMP3, SLC35G6, TPTE2P3, SEZ6L2, NAA11, SLC38A5, FAHD1, BCORP1, SMIM19, CHRAC1, GPX1, MPPED1,
FBXL15, XK, KIF5A, IL3, GALNTL6, AP1B1P1, APOOP5, RP11-959F10.5, RPL17P19, RP11-654E17.2, IP6K1, SHISA2, GALNT9, RP3-476K8.4, ANKS3, ODAD2, RPSAP74, NPM1P36, CTB-1048E9.7, FAM86LP, NEK9, TRIM60P14, ITPRID1, RPL10L, MTATP6P27,
RP1-199J3.5, SLC22A5, RYBP, LRP3, BCL2L2-PABPN1, KRR1P1, BRINP2, RP4-581O6.1, RP5-890O15.3, RPL27AP5, RP11-511H9.3, MTND2P8, MED21, ELOC, SLC1A1, EMILIN1, RP11-327P2.7, LTK, CTD-2235C13.1, RPL23AP8, HACD1, RP11-352E6.2, ARPP21, STXBP6, HOXA5,
RPS24P16, NOS1, ENTPD8, HSPA8P14, THOC7, SNCA, SELENOV, HMGN5, RP1-223H12.5, LYRM4, DCTN2, HES4, AC010646.3, SPACA3, SLC46A3, RP11-481K9.4, RPL10AP5, AC093106.4, FRMPD4, ANKLE1, FTH1P1, ATP6V0C, RWDD4P2, ASL, CBX1P2,
ZNF155, RPL31P52, RP11-96L14.7, FAM50A, RPL23AP97, RP11-389O22.5, CADM4, RP11-386I23.1, DAOA, NREP, PSMB3, FCF1P6, BBS10, FAM216B, TMEM141, PNLIPRP1, CARTPT, RPL34P18, CMTM3, POMGNT2, RP1-228H13.1, BHLHE22, TMX2, AC093698.1, IL1RAPL2,
BOLA2, MTCO1P25, TBCC, RP11-529A4.7, DNAJC2, NFE2, NHSL1, IL17D, TMEM219, DDHD2, MED31, FEZ2, CTC-425K20.1, MRPS31P4, PMVK, H3P12, TAL1, FAM131A, SWSAP1, RPL10AP3, RP11-452K12.6, PATZ1, RPL31P1, PXYLP1, RFXAP,
RP11-229M1.2, ODAD4, GDNF, PHETA2, COQ7, CHEK1, AIG1, FYTTD1, MYT1L, ABHD17A, NDUFA3P3, PRORY, NCAM2, NKD2, SMC3, PPP1R42, SEL1L2, EEF1AKMT1, LRRN2, ZCCHC9, DNAJC8, SNX31, XKR6, STXBP3, HS6ST3,
PPID, RBBP8, MTND6P19, FAM162A, AC004556.1, RP11-1281K21.10, UBE2J2, SPTSSA, SRRM3, UBA5, KDELR2, TSN, HAUS3, RP3-422G23.4, SLIT1, UBE2QL1, CTD-2287O16.1, PRPH, ZNF865, FXYD7, RAB9B, NAALADL1, GUCA1A, MAB21L1, DGUOK,
WTAPP1, RAB26, STRADB, RAB31, MYO16, SNX6, GDF6, PRKACB, NXT2, RNASEL, HBD, GAL, PPP1CC, ATP5MK, APOF, RAB38, CTD-3105H18.4, RPL29P24, PCDHA3, NPM1P13, MCF2L, ADAM29, DUTP3, AC006994.3, RAB23,
CBX1, SAMD12, CTD-2206N4.4, OR14C36, RHOT1P3, BRMS1L, AMZ2P1, AC069154.4, SIRPD, FANCM, FOXO3, RTN3P1, STH, YPEL2, PRDX2P1, MSL3, AC007387.2, TMED4, GPR68, SLC25A18, DRC9, TNRC18P3, RP11-428P16.3, AP002381.2, MAPK6P2,
ZNF148, RP1-28C20.1, NTRK1, AC004987.9, SCN4B, MAP1B, ARHGAP22, ARLN, UNC5A, BMERB1, NME9, HMOX2, TMEFF2, TMEM255B, APEH, CHKB, TOE1, FAM186A, CABCOCO1, AC079250.1, WNT11, RCVRN, HADHB, MEGF11, CEP63,
RP11-759F5.1, SF3B4, CFDP1, COX14, AADAT, MSL2, DEPDC4, VIP, MSH4, SMNDC1, HRK, RPS26P11, ZEB1, RGS17P1, DHFR, PRPF40B, FRMD3, CYP2B6, LYSMD2, RP1-22N22.1, ADGRG5, CTD-3092A11.3, POTEE, DRAXIN, RDH14
